Organism: Drosophila melanogaster
Source: Alliance of Genome Resources curated wild-type expression

Genes expressed here (13):
- Act79B (Actin 79B): (pharate adult stage P8, in situ reporter) PMID:2499492; (pharate adult stage P11(ii), in situ reporter) PMID:2499492; 17 more
- b (black): (adult stage, RNA in situ) PMID:8376987
- Dgk (Diacyl glycerol kinase): (adult stage, transcript expression) PMID:1321433
- ewg (erect wing): (pupal stage P5(i), immunohistochemistry) PMID:9012497; (pupal stage P6, immunohistochemistry) PMID:9012497; 4 more
- Mef2 (Myocyte enhancer factor 2): (pharate adult stage P11, immunohistochemistry) PMID:22008792; (pupal stage P7, immunohistochemistry) PMID:22008792; 11 more
- Mhc (Myosin heavy chain): (pharate adult stage P12, RNA in situ) PMID:2477306; (adult stage, transcript expression) PMID:2116987; 2 more
- RyR (Ryanodine receptor): (adult stage, transcript expression) PMID:1338312
- Scp1 (Sarcoplasmic calcium-binding protein 1): (adult stage, RNA in situ) PMID:9443378
- sd (scalloped): (adult stage, transcript expression) PMID:1547938; (adult stage, in situ reporter) PMID:1547938
- Tig (Tiggrin): (adult stage, immunohistochemistry) PMID:7924982
- TpnC41C (Troponin C at 41C): (adult stage, western) PMID:28077621; (adult stage, immunohistochemistry) PMID:28077621; 2 more
- Zasp52 (Z band alternatively spliced PDZ-motif protein 52): (pharate adult stage P10, immunohistochemistry) PMID:15119962; (pharate adult stage P9, immunohistochemistry) PMID:15119962; 12 more
- Zasp66 (Z band alternatively spliced PDZ-motif protein 66): (adult stage, immunohistochemistry) PMID:31123042

Structure: mesothoracic tergotrochanter muscle cell
Any muscle cell (FBbt:00005074) that is part of some mesothoracic tergotrochanter muscle (FBbt:00058925).
Identifier: FBbt:00003404
Synonyms: jump muscle cell; muscle cell of extracoxal depressor of trochanter; muscle cell of mesothoracic extracoxal trochanter depressor muscle 66; muscle cell of tergal depressor of the trochanter; muscle cell of tergal depressor of trochanter; TDM cell
Parent terms: is a extracoxal trochanter depressor muscle cell; is a indirect flight muscle cell; is a mesothoracic depressor muscle cell; is a muscle cell of flight control muscle; part of mesothoracic tergotrochanter muscle
